Pachygyria
Homo sapiens, Enrichr library Rare Diseases GeneRIF Gene Lists

Set type: genes associated with a disease
Resource: https://www.ncbi.nlm.nih.gov/gene/about-generif

Genes (79):
ACTB ACTG1 ADGRG1 ARX AURKA B3GNT2 B4GAT1 BHLHA9 BICD2 CASP2 CDC42 CDK5 CENPF CIT COL4A1 CRADD CRK CRPPA CSNK2A1 CTBP1 DAG1 DCDC1 DCLK1 DCX DISC1
DMRTA2 DYNC1H1 EML1 EMX2 FAT1 FKRP FKTN GMPPB HIC1 HIF1A HSD17B4 INTS13 KIF5C KIF7 LAMB1 LAMC3 LARGE1 LRP8 MACC1 MBD5 MKLN1 NDE1 NDEL1 NUDC NUDCD2
PAFAH1B1 PIDD1 POMGNT1 POMGNT2 POMT1 POMT2 RAC1 RANBP9 RELN RTTN RXYLT1 SGCA SLC35A1 SMG6 TMTC1 TMTC3 TNF TP53 TP73 TUBA1A TUBA8 TUBB TUBB1 TUBB2A TUBB2B
VLDLR WDR62 WDR81 YWHAE
